Organism: Homo sapiens
Source: Enrichr library lncHUB lncRNA Co-Expression
Set type: genes whose expression correlates most with the named gene across public RNA-seq samples
Resource: https://amp.pharm.mssm.edu/lnchub/

Genes (100):
HMBOX1, BTBD18, ZSCAN30, ZNF660, OCLM, ZNF529, GPR52, TSSK4, ZBTB37, ZNF708, SPDYE16, SHPRH, NKTR, CARF, TAS2R4, HELZ, TAS2R13, BAZ2B, ZC3H12B, BRWD1, ATM, C6orf163, ANKRD36B, ZNF333, TTBK2,
TNRC6B, N4BP2L2, PTBP2, ZNF493, LRIG2, VPS13C, SPDYE2B, ZC3H6, INO80D, AGO3, GPR135, ZBTB20, ZNF506, GPATCH11, WDPCP, ZNF891, SPDYE1, GCNT7, ZNF546, TAS2R50, KLHDC1, USP34, CHD9, ZNF81, PURA,
C11orf65, KMT2C, VN1R1, TAS2R3, ANKAR, SPDYE2, SMIM8, ZNF519, ZNF451, KPNA5, ANKRD36, ZKSCAN8, TAS2R19, MBD5, UBN2, PLEKHA3, TAS2R30, LYRM7, MKLN1, CCDC88A, PROX2, JMJD1C, ZDHHC17, GPATCH2L, ZNF510,
YAF2, SPDYE5, SCAI, ZNF782, TAS2R31, ZNF717, ZEB2, ZNF382, ZNF780B, RUFY2, POU5F2, ANKRD61, SPATA31G1, RC3H1, KMT2A, ZNF445, ZNF154, ZNF292, CD160, TAS2R46, ZNF566, ZNF460, EBLN2, TYW5, POU2F1

Gene set: LRIG2-DT
